early-onset progressive encephalopathy with brain atrophy and spasticity
Drosophila melanogaster, Alliance of Genome Resources disease annotations

An autosomal recessive intellectual developmental disorder characterized by microcephaly, global developmental delay, hearing loss, truncal hypotonia, appendicular spasticity, and dystonia and/or myoclonus that has material basis in homozygous or compound heterozygous mutation in the TRAPPC12 gene on chromosome 2p25.

Identifier: DOID:0070745
Synonyms: EARLY-ONSET PROGRESSIVE ENCEPHALOPATHY-HEARING LOSS-PONS HYPOPLASIA-BRAIN ATROPHY SYNDROME; PEBAS; PROGRESSIVE CHILDHOOD ENCEPHALOPATHY; TRAPPC12-related condition
Parent terms: is a autosomal recessive intellectual developmental disorder
Evidence codes: IEA electronic annotation

Associated genes (1):
- CG11396 (uncharacterized protein): implicated via orthology, IEA based on TRAPPC12 (Hsa)
